Organism: Homo sapiens
Source: Harmonizome dataset HumanCyc Pathways
Set type: pathway
Association: protein-pathway associations from curated pathways
Measurement: association by literature curation

Genes (13):
- ACOT1 (acyl-CoA thioesterase 1)
- ACOT2 (acyl-CoA thioesterase 2)
- ACOT4 (acyl-CoA thioesterase 4)
- ACOT7 (acyl-CoA thioesterase 7)
- ACSBG1 (acyl-CoA synthetase bubblegum family member 1)
- ACSBG2 (acyl-CoA synthetase bubblegum family member 2)
- ACSL1 (acyl-CoA synthetase long chain family member 1)
- ACSL3 (acyl-CoA synthetase long chain family member 3)
- ACSL4 (acyl-CoA synthetase long chain family member 4)
- ACSL5 (acyl-CoA synthetase long chain family member 5)
- ELOVL1 (ELOVL fatty acid elongase 1)
- ELOVL6 (ELOVL fatty acid elongase 6)
- SLC27A2 (solute carrier family 27 member 2)

Set: stearate biosynthesis
Link: http://humancyc.org/HUMAN/NEW-IMAGE?type=PATHWAY&object=PWY-5972
